# ESR2 (estrogen receptor 2)

Organism: Homo sapiens
Source: ChEA3 tissue library, prostate
Content: genes co-expressed with the factor in samples of this tissue

Co-expressed genes (300):
C2orf81, SLC28A2, CTCFL, IKZF3, RRN3P3, RP11-551L14.4, ZNF788P, AC156455.2, RP11-44D5.1, PCDHB1, KLRK1, CCR4, SPATA17, AMD1P4, DNAAF1, RP11-74M13.4, TRIM72, ZNF674, DNAAF4, SIGLEC10, ZC3H12D, MYO15A, ZNF713, SLC7A14, ZNF611,
KIF6, GPLD1, DRC8, FOXL2NB, TSPAN10, PRAM1, NANOG, SYNPO2L, PLA2G4C, ZSCAN5A, ZNF19, RP11-58E21.1, LILRA2, CCL22, GVQW1, RP11-586D19.1, ANKRD45, SHE, SCIMP, ZNF774, RPL3L, CDC20B, FRRS1L, WHAMMP3, TCF23,
CACNA1A, BCAS4, ZNF785, ADH4, TRMT9B, CRPPA, ZNF383, PTGES3L, ANKS4B, ADGRE2, ACKR2, MEFV, SAG, PDZD7, SNX29P2, CD84, TMEM236, C5AR2, CCDC32, PGBD4, DDX25, ABCC9, ZNF665, GALNT16, CFAP221,
ATP1A4, ABRAXAS1, TMEM266, LRRC74B, HMGB1P8, ZNF557, RRP8, ZNF660, MORN3, CTD-2026D20.3, MPP4, CD226, PRDM5, RP11-849H4.2, FBXO24, CASP16P, ZNF284, NIBAN3, ZNF546, CA5A, USHBP1, SLITRK5, RFTN2, PPP5D1P, AP4S1,
NEK10, LTO1, FAM186A, RAD51D, ASPA, CHRNA7, TERB1, OR7D2, HCAR1, TVP23A, TMC2, SCN3B, PDCD6IPP2, ZNF554, ZBTB8B, LCN15, CACNG8, GPR155, RP11-111M22.2, NPFFR1, CCNB3P1, GEMIN6, PMM2, DUSP19, SYNE3,
MS4A2, SLFN12L, CHST6, KIR3DX1, FAM227B, C5AR1, ZBTB8A, ZNF487, RBM22P2, RP11-646I6.3, CHP2, TAC4, CFAP92, ZNF766, ZNF273, FLACC1, ZNF556, P2RX5-TAX1BP3, KLRG1, RP5-1063M23.3, GRM6, ZNF70, DISP2, CTD-2311M21.2, MLANA,
WHAMMP2, SLC4A5, NPAP1, RP1L1, RP11-1016B18.1, SLC25A53, CRYBB2P1, ITK, RP11-307A17.2, ORAI2, IDO2, SPN, PPP2R2B, TYW5, KLHL6, STMND1, ABHD1, DCDC1, FAM227A, RP4-701O16.5, IL12RB1, LILRA5, CTB-167G5.6, F2RL3, RILPL1,
CTD-2554C21.2, RYR3, SLC1A6, LLNLF-187D8.1, DMAC2L, ZNF101, NKAP, USP49, FAM47E, PRR19, ZNF208, ANKLE1, RP11-286N22.8, DAPK2, SVOP, SCAND2P, MTO1, ZNF382, ZNF200, SLC14A2, FAM153CP, GABPB2, SOX6, SLC60A2, FAAP24,
CHST12, CTC-281F24.3, LRMDA, TSPAN19, FCAR, RNFT2, TPTE2P2, CTD-2245F17.3, GTF2IP7, NMNAT1, TRMT10B, LRRC57, AC009967.3, XRRA1, GOLGA8R, EPPIN, ACSBG1, CYP27C1, KATNAL2, ZDHHC15, SERPINB10, HLA-L, STRC, ZNF8, LYPD5,
AC007326.1, FLG2, GPR137C, DLEU1, ZNF44, SCRG1, ZNF791, CCDC30, CORIN, ZNF347, ZNF527, ZNF891, BCO2, HMGB1P39, TMEM106A, ARL10, IGFL4, ALG14, CFAP97D1, TRIM73, RPP14, RP11-507M3.1, ZNF564, ZC3H6, KCNN3,
MRPS17P1, SLC16A7, FFAR2, PTGIR, SLC5A5, TANGO2, VTI1A, RNF125, SLC24A1, PRDM7, HINFP, OLA1P3, NUGGC, SNX29, NR5A2, P2RX3, HERC2P8, EVI5, AC083899.1, SLC24A4, PAAF1, SLC4A8, RSKR, IBA57, DLEC1,
RPS6KA5, PRR23C, FAM221A, RP1-217P22.2, TESPA1, XX-CR54.1, HERC2P5, ZNF333, AP005901.1, AC010980.2, RP11-382D8.5, NQO2, CDHR4, RRN3P1, GALR1, FAM180B, PRXL2C, MYO18A, ADAM5, CFL1P1, NEK5, CNDP1, NLRC3, RP11-15G8.1, RABGAP1L
